# Nfatc3 (nuclear factor of activated T-cells 3)

Organism: Rattus norvegicus
Source: TransmiR v3, literature

Activated microRNAs (3):
- rno-mir-23a: PMID 19574461
- rno-mir-24-2: PMID 19574461
- rno-mir-27a: PMID 19574461
